vacuolar membrane
Candida albicans SC5314, Gene Ontology annotations

The lipid bilayer surrounding the vacuole and separating its contents from the cytoplasm of the cell.

Identifier: GO:0005774
Parent terms: is a bounding membrane of organelle; part of vacuole
Child terms with annotated genes: autophagosome membrane (2); vacuolar proton-transporting V-type ATPase complex (9); PAS complex (2); Ragulator complex (2); lytic vacuole membrane (69)
Aspect: cellular component
Evidence codes: IBA biological aspect of ancestor; IDA direct assay; IEA electronic annotation

Genes annotated directly (9):
- VAM6: located in, IDA PMID:38755250
- TPK2 (cAMP-dependent protein kinase catalytic subunit): located in, IDA PMID:39998251
- YPT72 (Rab family GTPase): located in, IDA PMID:38755250
- TOR1 (phosphatidylinositol kinase-related protein kinase): located in, IEA
- VTI1 (v-SNARE protein): located in, IEA
- ABG1 (Abg1p): located in, IDA PMID:15947201; IDA PMID:19175413
- BCY1 (cAMP-dependent protein kinase regulatory subunit): located in, IDA PMID:39998251
- CAALFM_C204500WA (DNA-binding ATPase): located in, IEA
- VPS41 (Vps41p): located in, IDA PMID:38755250 | is active in, IBA

Genes annotated directly: is active in, IBA (11):
- CAALFM_C100580WA (uncharacterized protein)
- VMA4 (H(+)-transporting V1 sector ATPase subunit E)
- CAALFM_C307670WA (uncharacterized protein)
- CAALFM_CR01130WA (uncharacterized protein)
- CAALFM_CR10510WA (uncharacterized protein)
- CAALFM_C306710WA (uncharacterized protein)
- AVT4 (Avt4p)
- NPR2 (nitrogen permease regulating protein)
- CAALFM_C305460WA (uncharacterized protein)
- CAALFM_C210470CA (uncharacterized protein)
- SIT1 (siderophore transporter)

Further genes annotated to more specific terms (74):
- AMS1 (alpha-mannosidase)
- ATG1 (serine/threonine protein kinase)
- ATG12
- ATG18
- ATG9 (autophagy protein)
- AUT7 (ubiquitin-like protein)
- AVT1 (Avt1p)
- AVT7 (Avt7p)
- CAALFM_C103330CA (uncharacterized protein)
- CAALFM_C105120WA (amino acid transporter)
- CAALFM_C105980WA (1-phosphatidylinositol 4-kinase)
- CAALFM_C108780WA (alkaline phosphatase)
- CAALFM_C110750CA (H(+)-transporting V0 sector ATPase subunit e)
- CAALFM_C200870WA (uncharacterized protein)
- CAALFM_C209870WA (uncharacterized protein)
- CAALFM_C300170CA (uncharacterized protein)
- CAALFM_C303690WA (uncharacterized protein)
- CAALFM_C305900WA (cationic amino acid transporter)
- CAALFM_C307850WA (uncharacterized protein)
- CAALFM_C400680WA (nucleoside transmembrane transporter)
- CAALFM_C403700WA (uncharacterized protein)
- CAALFM_C404250WA (uncharacterized protein)
- CAALFM_C404990CA (uncharacterized protein)
- CAALFM_C406140CA (uncharacterized protein)
- CAALFM_C602180WA (uncharacterized protein)
- CAALFM_C604110WA (aspartate/glutamate transporter)
- CAALFM_C700230WA (uncharacterized protein)
- CAALFM_C701930CA (uncharacterized protein)
- CAALFM_CR01320CA (uncharacterized protein)
- CAALFM_CR03180WA (uncharacterized protein)
- CAALFM_CR03960CA (uncharacterized protein)
- CAALFM_CR04610CA (uncharacterized protein)
- CAALFM_CR06090WA (TOR complex subunit)
- CAALFM_CR08200CA (ATP-binding cassette bilirubin transporter)
- CAALFM_CR08430WA (uncharacterized protein)
- CCC1 (Ccc1p)
- CTR2 (low-affinity Cu transporter)
- EMP70 (Emp70p)
- FAB1 (1-phosphatidylinositol-3-phosphate 5-kinase)
- FET33 (putative oxidoreductase)
- FTH1 (Fth1p)
- FTH2 (Fth2p)
- GTR1 (Rag GTPase)
- HSE1 (ESCRT-0 subunit protein)
- IML1 (Iml1p)
- MLT1 (Mlt1p)
- MNR2 (putative Mg(2+) transporter)
- NHX1 (bifunctional K:H/Na:H antiporter)
- PHO8 (Pho8p)
- PTC6 (type 2C protein phosphatase)
- ROA1 (Roa1p)
- SMF3 (putative divalent metal ion transporter)
- STV1 (Stv1p)
- TCO89 (Tco89p)
- TFP1 (H(+)-transporting V1 sector ATPase subunit A)
- TPO3 (spermine transporter)
- VAC7 (Vac7p)
- VAC8 (protein anchor)
- VCX1 (Vcx1p)
- VMA10 (H(+)-transporting V1 sector ATPase subunit G)
- VMA13 (H(+)-transporting V1 sector ATPase subunit H)
- VMA2 (H(+)-transporting V1 sector ATPase subunit B)
- VMA5 (H(+)-transporting V1 sector ATPase subunit C)
- VMA6
- VMA8 (H(+)-transporting V1 sector ATPase subunit D)
- VPH1 (H(+)-transporting V0 sector ATPase subunit a)
- VPS27 (ESCRT-0 subunit protein)
- VTC3 (vacuolar transporter chaperone)
- VTC4 (Vtc4p)
- YCF1 (ATP-binding cassette glutathione S-conjugate transporter)
- YPT7 (Ypt7p)
- YVC1 (Yvc1p)
- ZRC1
- ZRT3
